# cell secretion variant

Organism: Caenorhabditis elegans
Source: WormEnrichr library Phenotype AutoRIF
Set type: genes linked to the term through PubMed papers that mention both

Genes (27):
aex-3 alfa-1 C56E6.2 ceh-22 cpar-1 daf-16 daf-2 dpy-23 eral-1 exc-7 F46C5.9 fox-1 hcp-3 htas-1 htz-1 mec-8 mys-1 mys-2 pmk-3 pot-2 rabx-5 rme-6 sep-1 sir-2.4 str-217
utx-1 wah-1
